Set: t67-small-intestine_male_1w
Species: Rattus norvegicus (genes given as human orthologs)
Database: Harmonizome dataset MoTrPAC Rat Endurance Exercise Training
Description: rat tissue sample identified by [tissue]_[sex]_[age in weeks] (Molecular Transducers of Physical Activity Consortium)
Set type: tissue sample
Association: gene-tissue sample association by differential expression of gene across tissue samples
Measurement: gene expression by RNA-seq

High expression (2):
GSTO2, DCUN1D2

Low expression (1):
ADH7
